Organism: Homo sapiens
Source: Enrichr library Rare Diseases GeneRIF Gene Lists
Set type: genes associated with a disease
Resource: https://www.ncbi.nlm.nih.gov/gene/about-generif

Genes (107):
- NUS1 (NUS1 dehydrodolichyl diphosphate synthase subunit)
- BSCL2 (BSCL2 lipid droplet biogenesis associated, seipin)
- ALG6 (ALG6 alpha-1,3-glucosyltransferase)
- SLC35A3 (solute carrier family 35 member A3)
- POMK (protein O-mannose kinase)
- DHDDS (dehydrodolichyl diphosphate synthase subunit)
- GMPPB (GDP-mannose pyrophosphorylase B)
- RFT1 (RFT1 glycolipid translocator homolog)
- COG7 (component of oligomeric golgi complex 7)
- GALNT3 (polypeptide N-acetylgalactosaminyltransferase 3)
- COL1A1 (collagen type I alpha 1 chain)
- DTNBP1 (dystrobrevin binding protein 1)
- ALG2 (ALG2 alpha-1,3/1,6-mannosyltransferase)
- KCNC3 (potassium voltage-gated channel subfamily C member 3)
- BGN (biglycan)
- SLC39A8 (solute carrier family 39 member 8)
- ALG13 (ALG13 UDP-N-acetylglucosaminyltransferase subunit)
- SERPINC1 (serpin family C member 1)
- POFUT2 (protein O-fucosyltransferase 2)
- GMPPA (GDP-mannose pyrophosphorylase A)
- FGB (fibrinogen beta chain)
- ALG14 (ALG14 UDP-N-acetylglucosaminyltransferase subunit)
- SLC26A3 (solute carrier family 26 member 3)
- COG4 (component of oligomeric golgi complex 4)
- MPDU1 (mannose-P-dolichol utilization defect 1)
- SSR4 (signal sequence receptor subunit 4)
- PMM2 (phosphomannomutase 2)
- ABCA3 (ATP binding cassette subfamily A member 3)
- DAG1 (dystroglycan 1)
- TMEM165 (transmembrane protein 165)
- FKRP (fukutin related protein)
- POMT1 (protein O-mannosyltransferase 1)
- B4GALT1 (beta-1,4-galactosyltransferase 1)
- COMP (cartilage oligomeric matrix protein)
- SLC35C1 (solute carrier family 35 member C1)
- PIGG (phosphatidylinositol glycan anchor biosynthesis class G (EMM blood group))
- COG5 (component of oligomeric golgi complex 5)
- SPINK5 (serine peptidase inhibitor Kazal type 5)
- COG1 (component of oligomeric golgi complex 1)
- FSHB (follicle stimulating hormone subunit beta)
- MPI (mannose phosphate isomerase)
- PGAP1 (post-GPI attachment to proteins inositol deacylase 1)
- PIGO (phosphatidylinositol glycan anchor biosynthesis class O)
- OGT (O-linked N-acetylglucosamine (GlcNAc) transferase)
- ALG12 (ALG12 alpha-1,6-mannosyltransferase)
- GFM1 (G elongation factor mitochondrial 1)
- STT3A (STT3 oligosaccharyltransferase complex catalytic subunit A)
- APOC3 (apolipoprotein C3)
- IGF1R (insulin like growth factor 1 receptor)
- ALG1 (ALG1 chitobiosyldiphosphodolichol beta-mannosyltransferase)
- IGFBP5 (insulin like growth factor binding protein 5)
- INPP5K (inositol polyphosphate-5-phosphatase K)
- SYNM (synemin)
- DPAGT1 (dolichyl-phosphate N-acetylglucosaminephosphotransferase 1)
- GBF1 (golgi brefeldin A resistant guanine nucleotide exchange factor 1)
- PGAP3 (post-GPI attachment to proteins phospholipase 3)
- SLC35A1 (solute carrier family 35 member A1)
- PGM1 (phosphoglucomutase 1)
- DPM2 (dolichyl-phosphate mannosyltransferase subunit 2, regulatory)
- MAN1B1 (mannosidase alpha class 1B member 1)
- B3GLCT (beta 3-glucosyltransferase)
- ICAM1 (intercellular adhesion molecule 1)
- ECHS1 (enoyl-CoA hydratase, short chain 1)
- LAMA2 (laminin subunit alpha 2)
- VMA12 (vacuolar ATPase assembly factor VMA12)
- PIGM (phosphatidylinositol glycan anchor biosynthesis class M)
- SLC35A2 (solute carrier family 35 member A2)
- COG6 (component of oligomeric golgi complex 6)
- CTNS (cystinosin, lysosomal cystine transporter)
- GFPT1 (glutamine--fructose-6-phosphate transaminase 1)
- COG2 (component of oligomeric golgi complex 2)
- PGM3 (phosphoglucomutase 3)
- EXT2 (exostosin glycosyltransferase 2)
- EXT1 (exostosin glycosyltransferase 1)
- IL6ST (interleukin 6 cytokine family signal transducer)
- DOLK (dolichol kinase)
- SRD5A3 (steroid 5 alpha-reductase 3)
- IGF2 (insulin like growth factor 2)
- KCNH2 (potassium voltage-gated channel subfamily H member 2)
- ALG9 (ALG9 alpha-1,2-mannosyltransferase)
- KDELR1 (KDEL endoplasmic reticulum protein retention receptor 1)
- SYNC (syncoilin, intermediate filament protein)
- PIGN (phosphatidylinositol glycan anchor biosynthesis class N)
- STT3B (STT3 oligosaccharyltransferase complex catalytic subunit B)
- G6PC3 (glucose-6-phosphatase catalytic subunit 3)
- AGA (aspartylglucosaminidase)
- ALG3 (ALG3 alpha-1,3- mannosyltransferase)
- COG8 (component of oligomeric golgi complex 8)
- POMGNT1 (protein O-linked mannose N-acetylglucosaminyltransferase 1 (beta 1,2-))
- FKTN (fukutin)
- IGFALS (insulin like growth factor binding protein acid labile subunit)
- ALG8 (ALG8 alpha-1,3-glucosyltransferase)
- IGFBP3 (insulin like growth factor binding protein 3)
- DDOST (dolichyl-diphosphooligosaccharide--protein glycosyltransferase non-catalytic subunit)
- IGF1 (insulin like growth factor 1)
- B3GALNT2 (beta-1,3-N-acetylgalactosaminyltransferase 2)
- TF (transferrin)
- KCNE1 (potassium voltage-gated channel subfamily E regulatory subunit 1)
- HIF1A (hypoxia inducible factor 1 subunit alpha)
- ATP6V0A2 (ATPase H+ transporting V0 subunit a2)
- NGLY1 (N-glycanase 1)
- POMT2 (protein O-mannosyltransferase 2)
- ALG11 (ALG11 alpha-1,2-mannosyltransferase)
- PMM1 (phosphomannomutase 1)
- AGER (advanced glycosylation end-product specific receptor)
- MOGS (mannosyl-oligosaccharide glucosidase)
- PGAP2 (post-GPI attachment to proteins 2)

Gene list: Congenital disorders of glycosylation
